Gene list: Regulation of Monoatomic Ion Transmembrane Transport (GO:0034765)
Species: Homo sapiens
Database: Enrichr library GO Biological Process 2026
Set type: genes annotated to a Gene Ontology biological process
Resource: http://www.geneontology.org/

Genes (17):
- WNK1 (WNK lysine deficient protein kinase 1)
- WNK2 (WNK lysine deficient protein kinase 2)
- GRIN2B (glutamate ionotropic receptor NMDA type subunit 2B)
- ANO6 (anoctamin 6)
- GRIN2D (glutamate ionotropic receptor NMDA type subunit 2D)
- WWP2 (WW domain containing E3 ubiquitin protein ligase 2)
- P2RX7 (purinergic receptor P2X 7)
- NEK4 (NIMA related kinase 4)
- STK39 (serine/threonine kinase 39)
- NRBP2 (nuclear receptor binding protein 2)
- GRIN1 (glutamate ionotropic receptor NMDA type subunit 1)
- GRIN2C (glutamate ionotropic receptor NMDA type subunit 2C)
- NRBP1 (nuclear receptor binding protein 1)
- CALHM1 (calcium homeostasis modulator 1)
- GRIN2A (glutamate ionotropic receptor NMDA type subunit 2A)
- SCN10A (sodium voltage-gated channel alpha subunit 10)
- WNK3 (WNK lysine deficient protein kinase 3)
